Organism: Mus musculus
Source: miEAA, miRWalk GO mature

microRNAs (18):
- mmu-miR-324-3p
- mmu-miR-7b-5p
- mmu-miR-10a-5p
- mmu-miR-29b-3p
- mmu-miR-206-3p
- mmu-miR-1a-3p
- mmu-miR-133a-3p
- mmu-miR-340-5p
- mmu-mir-10a
- mmu-miR-9-5p
- mmu-miR-362-5p
- mmu-miR-449a-5p
- mmu-miR-140-5p
- mmu-miR-199a-5p
- mmu-miR-93-5p
- mmu-miR-195a-5p
- mmu-miR-758-3p
- mmu-miR-34a-5p

microRNA set: GO0034983 peptidyl lysine deacetylation
